Organism: Homo sapiens
Source: Enrichr library lncHUB lncRNA Co-Expression
Set type: genes whose expression correlates most with the named gene across public RNA-seq samples
Resource: https://amp.pharm.mssm.edu/lnchub/

Genes (100):
ABHD14A-ACY1, ACADM, ACOT11, ACSM2B, ACY1, AGMAT, AGXT2, AK4, ALDH4A1, ALDH6A1, ALDOB, ARHGAP24, AXDND1, BBOF1, BBOX1, BHMT, BHMT2, BKGD, BPHL, CALB1, CASR, CGNL1, CLCN5, CMBL, CRYAA,
CRYL1, CTXN3, CUBN, CYFIP2, CYP4A11, DAO, DHDH, DHRS4, DMGDH, ECHS1, EGF, EHHADH, ENPP6, EPHX2, FAM151A, FMO1, GATD3, GATM, GGACT, GLYAT, GLYATL1, GPX3, HAO2, HIBCH, HOGA1,
KCNJ1, KHK, KIAA1191, KL, LOC102724652, MIOX, MME, MSRA, NAT8, NOX4, NPHS1, NPHS2, OVCH2, PBLD, PCK1, PEPD, PLCL1, PRODH2, PRR35, PTH1R, RBP5, RNF212B, SFXN2, SHMT1, SLC12A1,
SLC12A3, SLC13A3, SLC16A12, SLC17A1, SLC22A12, SLC22A13, SLC22A6, SLC22A8, SLC23A1, SLC34A1, SLC34A3, SLC36A2, SLC5A12, SLC6A19, SLC7A13, SLC7A9, SMIM24, SUCLG1, TMEM174, TMEM207, TMEM52B, TMEM72, UGT2B7, UPP2, XPNPEP2

Set: LINC01758
